# response to pH (GO:0009268)

Organism: Homo sapiens
Source: miEAA, GO Annotations indirect mature

microRNAs (1):
- hsa-let-7b-5p
